semilunar valve stenosis
Mus musculus, Mouse Genome Informatics, Mammalian Phenotype annotations of single-gene genotypes

abnormal narrowing or constriction of either one or both of the semilunar valves

Identifier: MP:0031585
Synonyms: outflow tract valve stenosis; semi-lunar valve stenosis; stenotic outflow tract valve; stenotic semi-lunar valve; stenotic semilunar valve
Parent terms: is a abnormal semilunar valve morphology
Child terms with annotated genes: aortic valve stenosis (20); pulmonary valve stenosis (18)

Genes whose perturbation gives this phenotype (1):
- Hbegf (heparin-binding EGF-like growth factor): Hbegf<tm1Dcl>/Hbegf<tm1Dcl> PMID:12773386

Further genes annotated to more specific terms (31):
- b2b2187Clo
- b2b246Clo
- Kcnj8 (potassium inwardly-rectifying channel, subfamily J, member 8)
- Vgll4 (vestigial like family member 4)
- Tnf (tumor necrosis factor)
- Xlch
- Dnah11 (dynein, axonemal, heavy chain 11)
- Sos1 (SOS Ras/Rac guanine nucleotide exchange factor 1)
- Gata4 (GATA binding protein 4)
- Phc1 (polyhomeotic 1)
- Hey2 (hairy/enhancer-of-split related with YRPW motif 2)
- Invs (inversin)
- Galnt1 (polypeptide N-acetylgalactosaminyltransferase 1)
- Fgfrl1 (fibroblast growth factor receptor-like 1)
- Tfap2a (transcription factor AP-2, alpha)
- Hoxa3 (homeobox A3)
- Adamts19 (ADAM metallopeptidase with thrombospondin type 1 motif 19)
- Wrn (Werner syndrome RecQ like helicase)
- Egfr (epidermal growth factor receptor)
- Ntf3 (neurotrophin 3)
- b2b999Clo
- Adam19 (ADAM metallopeptidase domain 19)
- Plce1 (phospholipase C, epsilon 1)
- Nkx2-5 (NK2 homeobox 5)
- Klf3 (Kruppel-like transcription factor 3 (basic))
- Ackr3 (atypical chemokine receptor 3)
- b2b1580Clo
- Ntrk3 (neurotrophic tyrosine kinase, receptor, type 3)
- Cplane1 (ciliogenesis and planar polarity effector 1)
- Mus81 (MUS81 structure-specific endonuclease subunit)
- b2b1297Clo
